# ACTH Deficiency, Isolated

Organism: Homo sapiens
Source: DisGeNET, all sources
Class: Disease or Syndrome

Score 0.3 or more (1):
TBX19

Score 0.1 to 0.3 (2):
- CHRNA4 (cholinergic receptor nicotinic alpha 4 subunit)
- RPE65 (retinoid isomerohydrolase RPE65)

Score below 0.1, mostly text-mined (8):
- POMC (proopiomelanocortin)
- SERPINA6 (serpin family A member 6)
- CRH (corticotropin releasing hormone)
- HLA-C (major histocompatibility complex, class I, C)
- NFKB2 (nuclear factor kappa B subunit 2)
- POU1F1 (POU class 1 homeobox 1)
- SLC20A1 (solute carrier family 20 member 1)
- HT (Hashimoto thyroiditis)

UMLS: C0271583
